ZNF507
Homo sapiens, miEAA, miRTarBase mature

microRNAs (74):
- hsa-let-7b-5p
- hsa-miR-106a-3p
- hsa-miR-1224-3p
- hsa-miR-1224-5p
- hsa-miR-124-3p
- hsa-miR-1245a
- hsa-miR-1260a
- hsa-miR-1260b
- hsa-miR-1286
- hsa-miR-1290
- hsa-miR-1301-3p
- hsa-miR-1304-5p
- hsa-miR-143-5p
- hsa-miR-17-5p
- hsa-miR-18a-5p
- hsa-miR-18b-5p
- hsa-miR-190a-3p
- hsa-miR-19b-3p
- hsa-miR-29b-2-5p
- hsa-miR-30a-5p
- hsa-miR-30b-5p
- hsa-miR-30c-5p
- hsa-miR-30d-5p
- hsa-miR-30e-5p
- hsa-miR-3150a-5p
- hsa-miR-3150b-5p
- hsa-miR-3154
- hsa-miR-3167
- hsa-miR-320b
- hsa-miR-3681-5p
- hsa-miR-3714
- hsa-miR-374b-3p
- hsa-miR-3910
- hsa-miR-3915
- hsa-miR-3928-3p
- hsa-miR-3944-5p
- hsa-miR-410-3p
- hsa-miR-4495
- hsa-miR-4524a-5p
- hsa-miR-4524b-5p
- hsa-miR-4660
- hsa-miR-4681
- hsa-miR-4689
- hsa-miR-4722-5p
- hsa-miR-4735-3p
- hsa-miR-4747-5p
- hsa-miR-4775
- hsa-miR-4802-3p
- hsa-miR-493-3p
- hsa-miR-496
- hsa-miR-5010-3p
- hsa-miR-5011-5p
- hsa-miR-5047
- hsa-miR-506-3p
- hsa-miR-5196-5p
- hsa-miR-520d-5p
- hsa-miR-524-5p
- hsa-miR-532-3p
- hsa-miR-579-3p
- hsa-miR-587
- hsa-miR-590-3p
- hsa-miR-605-5p
- hsa-miR-6513-3p
- hsa-miR-664b-3p
- hsa-miR-6749-3p
- hsa-miR-6834-3p
- hsa-miR-6849-5p
- hsa-miR-6858-5p
- hsa-miR-7-5p
- hsa-miR-8056
- hsa-miR-8079
- hsa-miR-873-5p
- hsa-miR-876-5p
- hsa-miR-92a-3p
